# positive regulation of cell growth

Organism: Dictyostelium discoideum
Source: Gene Ontology annotations
Aspect: biological process
Evidence codes: IBA biological aspect of ancestor

Any process that activates or increases the frequency, rate, extent or direction of cell growth.

Genes annotated directly (1):
- raptor (HEAT repeat-containing protein): involved in, IBA

Identifier: GO:0030307
Synonyms: up regulation of cell growth; up-regulation of cell growth; upregulation of cell growth
Parent terms: is a regulation of cell growth; is a positive regulation of growth; is a positive regulation of cellular process
Regulates: positively regulates cell growth
